thyrotoxicosis
Homo sapiens, Rat Genome Database disease ontology annotations

A thyroid gland disease that is characterized by excess thyroid hormone.

Identifier: DOID:7997
Synonyms: thyrotoxicoses
Parent terms: is a hyperthyroidism
Child terms with annotated genes: Thyrotoxic Periodic Paralysis (3)
Evidence codes: EXP inferred from experiment; ISO sequence orthology

Genes annotated directly (4):
- IL10 (interleukin 10): ISO PMID:19343192
- MT-CYB (mitochondrially encoded cytochrome b): ISO PMID:6215275
- MTHFR (methylenetetrahydrofolate reductase): EXP from CTD PMID:18941937
- TSHR (thyroid stimulating hormone receptor): EXP from CTD PMID:9062474

Further genes annotated to more specific terms (3):
- HLA-B (major histocompatibility complex, class I, B)
- KCNJ18 (potassium inwardly rectifying channel subfamily J member 18)
- CACNA1S (calcium voltage-gated channel subunit alpha1 S)
